growth plate cartilage chondrocyte proliferation
Danio rerio, ZFIN single-gene phenotypes, by affected structure or process

The multiplication or reproduction of chondrocytes in a growing endochondral bone, resulting in the expansion of a cell population.

Identifier: GO:0003419
Parent terms: is a cell population proliferation; part of growth plate cartilage development
Aspect: biological process

Genes whose perturbation gives this phenotype (1):
- foxe1 (forkhead box E1): (disrupted) WT + MO1-foxe1 ZDB-PUB-090616-16
